Organism: Rattus norvegicus
Source: SMPDB, Enrichment Map gene sets
Note: members projected from human orthologs

Genes (18):
- F13a1 (coagulation factor XIII A1 chain)
- Fgb (fibrinogen beta chain)
- F9 (coagulation factor IX)
- Col1a1 (collagen type I alpha 1 chain)
- Fgg (fibrinogen gamma chain)
- F3 (coagulation factor III, tissue factor)
- Vkorc1 (vitamin K epoxide reductase complex, subunit 1)
- Plat (plasminogen activator, tissue type)
- F13b (coagulation factor XIII B chain)
- F7 (coagulation factor VII)
- F8 (coagulation factor VIII)
- F2 (coagulation factor II, thrombin)
- F12 (coagulation factor XII)
- Plg (plasminogen)
- Fga (fibrinogen alpha chain)
- Ggcx (gamma-glutamyl carboxylase)
- F10 (coagulation factor X)
- Klkb1 (kallikrein B1)

Pathway: Ximelagatran Action Pathway
Identifier: SMP0000279
